Organism: Homo sapiens
Source: GenCC gene-disease validity submissions

Genes (1):
- POGLUT1 (protein O-glucosyltransferase 1): moderate (autosomal dominant, Ambry Genetics); strong (autosomal dominant, Labcorp Genetics (formerly Invitae)) PMID:24387993 PMID:27807076; strong (autosomal dominant, G2P) PMID:30414910; strong (autosomal dominant, PanelApp Australia) PMID:24387993 PMID:27807076

Disease: Dowling-Degos disease 4
Identifier: MONDO:0014307
